CALU3
Homo sapiens, Harmonizome dataset CCLE Cell Line Gene CNV Profiles

Set type: cell line
Association: gene-cell line associations by copy number variation of gene across cell lines
Measurement: copy number variation by microarray

High copy number (472):
TNS4 GJD3 TOP2A IGFBP4 PLGLA NBEAL2 GALR1 ZNF236 MBP EIF5AL1 KRT24 KRT27 KRT26 KRT25 HS3ST4 PIGW GGNBP2 MYO19 CARMIL1 LRRC3C ORMDL3 GSDMA GSDMB PSMD3 MRM1
DHRS11 NRG1-IT3 CMAHP CCR7 KRT222 SMARCE1 KRT10 KRT12 KRT10-AS1 ZPBP2 NEUROD2 PPP1R1B KRT28 SPC25 G6PC2 NOSTRIN ABCB11 AATF MIR2909 DUSP26 POFUT3 MAK16 TTI2 RNF122 SP140L
C17orf78 KRT23 KRT39 KRTAP3-1 KRTAP3-2 KRT40 KRTAP3-3 KRTAP1-5 KRTAP1-3 KRTAP1-1 KRTAP2-3 KRTAP2-2 KRTAP2-4 KRTAP2-1 TADA2A DUSP14 PNMT STARD3 TCAP SOCS7 KRT20 HNRNPA1P33 NPY4R IKZF3 GRB7
MIR4728 MIEN1 MSL1 CDC6 RARA THRA HNF1B DDX52 SYNRG ACACA PGAP3 GPR179 MRPL45 CASC3 RAPGEFL1 WIPF2 NR1D1 MED24 CSF3 ARHGAP23 LOC440434 NRG1 LHX1 LINC00842 LRRC37A11P
LOC100131347 TAF11 CWC25 EPOP MIR4727 MIR4726 SPMAP1 MIR4734 SRCIN1 SHLD2P3 HLA-DQA2 YWHAEP7 HLA-DQB2 MTG1 SPDEF PACSIN1 RPS10 SNRPC PSMB3 RPL23 PIP4K2B CISD3 SNORA21 MLLT6 PCGF2
ILRUN MIR1275 GRM4 SLC12A2-DT DEF6 TCP11 PPARD ZNF76 SMIM29 HMGA1 RPS10-NUDT3 NUDT3 TSBP1 ARL5C ANKS1A BLTP3A ERBB2 MIR5704 TRG-AS1 SCUBE3 ACKR4 NPHP3 UBA5 NPHP3-AS1 PRRT1
NOTCH4 FKBPL PPT2 LOC100507547 PPT2-EGFL8 GPSM3 AGER EGFL8 AGPAT1 RNF5 PBX2 TOPBP1 CDV3 BFSP2 SHLD2P1 PLXDC1 ACAD11 PIK3R4 COL6A6 NPHP3-ACAD11 ASTE1 TF NUDT16 LOC339874 NUDT16L2P
NEK11 SRPRB NELFE SKIC2 MIR1236 DXO C4A C4B_2 WHR1 C4B TNXA CYP21A1P CYP21A2 FAM86HP HSPA1L LSM2 ZBTB12 SLC44A4 C2 CFB HSPA1A EHMT2 SNORD48 NEU1 HSPA1B
SNORD52 SNHG32 VARS1 VWA7 SAPCD1 CACNB1 RPL19 STAC2 NUP210P1 DNAJC13 ATP2C1 MRPL3 SNORA58 C3orf22 TXNRD3 CHST13 UROC1 ZXDC CFAP100 ACP3 KLF15 MUC21 MUC22 GMNN C6orf62
COL6A5 LTA HLA-B C3orf36 LTB LST1 TNF NCR3 RAB6B MUCL3 MPIG6B CLIC1 DDAH2 MSH5 MSH5-SAPCD1 AIF1 PRRC2A APOM BAG6 SNORA38 ROPN1B ALDH1L1-AS1 ALDH1L1 SLC41A3 ALDH1L1-AS2
MICA UNC5D HCP5 SFSWAP HLA-C PCDH15 MRS2 KAAG1 CDSN C6orf15 PSORS1C2 TDP2 HCG27 PSORS1C1 POU5F1 TCF19 PSORS1C3 RIPOR2 CCHCR1 SLCO2A1 RAB7A SNORD117 MCCD1 DDX39B ATP6V1G2-DDX39B
ATP6V1G2 NFKBIL1 SNORD84 AMOTL2 ALG1L2 ANAPC13 MIR4788 SFTA2 VARS2 DDR1 MIR4640 GTF2H4 KY CEP63 ATF6B LY6G6D LY6G6F LY6G6C LY6G6E ABHD16A CSNK2B C6orf47 MIR4646 GPANK1 LY6G5B
LY6G5C HCG26 CHCHD6 MICB PLXNA1 LOC653712 CFAP92 ACAD9 GP9 RAB43 EFCC1 MMP17 CNBP RAB3C H1-8 RHO EFCAB12 MBD4 IFT122 HDGFL1 LRCOL1 P2RX2 KIAA0319 ALDH5A1 PODXL2
ABTB1 MCM2 TPRA1 GPLD1 ACOT13 HCG22 CD24 LASP1NB SEC61A1 LASP1 TRH PUS1 DDX51 NOC4L LOC90246 NRSN1 TMCC1-DT PGAM5 PXMP2 H1-10-AS1 HMCES H1-10 COPG1 GATA2 DNAJB8
DNAJB8-AS1 SNORA7B RPL32P3 FBXL20 MED1 POLE ISY1 ISY1-RAB43 RYK PRL PLXND1 EEFSEC MGLL FBXO47 RUVBL1 LOC100130238 SNORA49 ULK1 EP400P1 EP400 GALNT9 PCCB RPN1 LINC01565 NBAT1
ANKLE2 ID4 IFNL3 MBOAT1 TMCC1 SOX4 KBTBD12 MSL2 CHFR GOLGA3 SYT15 GPRIN2 STAG1 COL6A4P2 FBRSL1 LEMD2 MLN LINC01016 IP6K3 IL20RB BAK1 LINC00336 GGNBP1 ZBTB9 MIR5004
CUTA PHF1 SYNGAP1 EPHB1 LOC100294145 HLA-DPB2 HLA-DOA HLA-DPA1 HLA-DPB1 SLC35G2 NCK1 UQCC2 PPP2R3A KIFC1 ZNF10 ZNF605 HLA-DMA BRD2 HLA-DMB TP63 ZBTB22 B3GALT4 WDR46 RGL2 PFDN6
RPS18 TAPBP DAXX CASC15 ZNF268 ZNF26 PSMB8-AS1 TAP2 PSMB8 TAP1 PSMB9 E2F3 ITPR3 KCNU1 ZNF140 RXRB COL11A2 RING1 SLC39A7 MIR219A1 HSD17B8 VPS52 HCG25 BORCS5 HLA-DOB
CDKAL1 H2AC2P H2AC1 H2BC1 SLC17A4 SLC17A1 SLC17A2 CDK12 GALM SRSF7 SLC17A3 ZNF84 HLA-DQB1 SCGN TNXB ACP7 TM2D2 HTRA4 NRG3 PLEKHA2 TMEM108 ADAM9

Low copy number (540):
SLC25A51 OCA2 DNMT3L GOLGA6L6 GOLGA8CP NBEAP1 CXADRP2 LOC646214 LINC01193 SYNPO NKX2-2 XRN2 NKX2-4 CST4 CSTL1 CST2 CST9 CST8 CST13P NXT1 CST3 OTOR MIR3192 SNRPB2 RBBP9
POLR3F GGTLC1 SEC23B SMIM26 GJD2 NCOR1P1 ACTC1 MIR663A MIR663AHG LPCAT4 EMC4 NUTM1 LOC100134868 FAM182A PGBD4 EMC7 PDE6C MIR211 MTMR10 FAN1 LOC283710 GREM1 SCG5 CST11 CST1
HERC2P9 ARHGAP11A LOC100289656 NSMCE3 CST9L ZNF770 HERC2P3 FAM182B INSM1 NAA20 NANP VSX1 PAX1 CST7 ACSS1 LOC284798 NINL KIZ ENTPD6 LINC01432 ZNF337 NAPB GZF1 FLJ33581 THBD
LINC00656 CD93 SSTR4 LINC00261 LINC00851 DZANK1 KAT14 ZNF133 PET117 LOC100270804 LINC00652 TJP1 MGME1 OVOL2 SNORD17 SNX5 APMAP AMY2A NOP10 RASSF2 SLC12A6 THSD7B KLF13 TMCO5B CHEK2P2
LINC02089 GINS1 LINC00511 WHAMMP2 ANP32AP1 CRNKL1 AQR LOC145845 CSNK1A1P1 MIR4510 GABRA5 PWAR1 SNORD115-2 SNORD115-1 SNORD116-8 SNORD116-7 SNORD116-2 SNORD116-5 SNORD116-14 SNORD116-15 SNORD116-13 SNORD116-12 SNORD116-11 SNORD116-18 SNORD116-19
SNORD116-10 SNORD116-22 SNORD116-17 SNORD116-23 SNORD116-28 SNORD116-1 SNORD116-26 SNORD116-21 SNORD116-24 SNORD116-25 SNORD116-16 SNORD116-27 SNORD116-6 SNORD116-20 SNHG14 SNORD116-4 SNORD116-3 PWARSN PWAR5 SNORD116-9 SNORD64 SNORD107 SNORD108 SNORD115-3 SNURF
NPAP1 WHAMMP3 GOLGA8IP GOLGA8EP HERC2P7 MIR3942 LOC284788 SCP2D1 SNORD115-44 SNORD115-47 SNORD115-45 SNORD115-42 SNORD115-28 SNORD115-25 SNORD115-24 SNORD115-22 SNORD115-37 SNORD115-26 SNORD115-39 SNORD115-38 SNORD115-23 SNORD115-35 PWAR4 SNORD115-48 SNORD115-41
SNORD115-30 SNORD115-33 SNORD115-34 SNORD115-40 SNORD115-31 SNORD115-32 BFSP1 DSTN PCSK2 CHRM5 NF1P2 SHB SLC2A13 DIAPH3 BANF2 RRBP1 HERC2P10 NIPA1 TFDP1 SNORD116-29 TUBGCP5 GOLGA6L1 FOXA2 KATNBL1 LINC00955
RALGAPA2 RIN2 ABHD12 PYGB LOC100130264 SCP2D1-AS1 SNORD115-27 HERC2P2 CST5 DPH6 MELK LOC283683 CDIN1 MEIS2 CFAP61 LINC00929 DTD1 SNORD115-20 CCIN UBE3A RECK GNE MIR4475 MIR4540 OTUD7A
SLC38A9 PDCD6IPP2 GOLGA6L7 KIF16B MIR4508 MKRN3 NDN MIR4715 PWRN1 RNF38 RPS4Y2 SNORD115-18 SNORD115-21 SNORD115-14 SNORD115-13 SNORD115-17 SNORD115-19 SNORD115-15 SNORD115-16 CLTA KDM5D NIPA2 OR4N3P MAGEL2 HERC2
REREP3 AVEN ACOXL GRHPR EBLN3P PWRN2 CHRNA7 SNORD115-4 SLC24A3 GOLGA8S MIR4476 SYNDIG1 CFHR1 CFHR4 HIVEP3 GRIN2A SNORD115-6 GLIPR2 ADAM22 ARHGAP11B KLHL15 APBA2 SNRPN TRMT10B EXOSC3
TOMM5 ZBTB5 GOLGA8T LOC100288637 SNORD115-7 LINC00673 HCG18 HCG17 SNORD115-43 SNORD115-29 SNORD115-11 SNORD115-36 KHDRBS2 FBXO10 CYFIP1 SERPINB11 POLR1E LINC02249 ATP10A MIR4756 TRPM1 ZCCHC7 SNORD115-8 FRMPD1 AQP7P3
LOC642929 DCAF10 GABRG3 KCNG2 FAM95C FMN1 CHRFAM7A OR4N4 ALDH1B1 IGFBPL1 TP53 FAM201A LOC100128714 ANKRD18A DPH6-DT NPFF ATF7 AMHR2 TARBP2 PRR13 LOC100652999 MAP3K12 SP7 SLC61A1 GABRB3
ATP5MC2 CSAD ZNF740 ITGB7 RARG IGFBP6 PCBP2 SP1 AAAS PFDN5 MYG1 ESPL1 SNORD115-5 SNORD115-12 SNORD115-9 RHEBL1 AMIGO2 MCRS1 KCNH3 FAM186B SPATS2 TUBA1C LOC100335030 PRPH TUBA1A
DNAJC22 TROAP C1QL4 TAMALIN ACVR1B ATG101 ASIC1 SMARCD1 GPD1 LOC283332 AQP2 AQP6 AQP5 RACGAP1 BCDIN3D-AS1 BCDIN3D KRT1 KRT3 KRT2 KRT76 KRT18 KRT6B KRT5 KRT6A KRT6C
KRT74 KRT72 KRT73 SNORD115-10 PCED1B PCED1B-AS1 RND1 PRKAG1 MIR4698 KMT2D WNT10B DDN DDX23 CACNB3 ADCY6 MIR4701 CCNT1 SNORA2B SPMIP11 DHH TMPRSS12 FMNL3 PRPF40B CSRNP2 LMBR1L
TUBA1B FIGNL2 ANKRD33 NR4A1 SOAT2 TMBIM6 MIR1293 LIMA1 CERS5 COX14 LINC00592 KRT7 KRT79 KRT78 LOC283335 KRT77 KRT81 RPAP3 KRT71 SNORD109B SNORD109A FKBP11 ARF3 WNT1 ANP32D
LYLDT1 OR8S1 LALBA SNORA2A SNORA2C MIR1291 KANSL2 DCT TMT1A LETMD1 HIGD1C KRT80 SLC4A8 FAM186A NCKAP5L PRKN FAIM2 KRT4 ENDOU KRT82 OR4M2 DRC2 ZNF641 DAZAP2 BIN2
POU6F1 TGDS SLC11A2 TFCP2 MIR2681 LINC02874 SCN8A ACVRL1 ERCC5 BIVM-ERCC5 MIR548AS KRT86 CELA1 EIF4B METTL21C TEX30 METTL21EP MIR17HG MIR19A MIR17 MIR92A1 MIR18A MIR20A MIR19B1 LRTM3
RAP2A IPO5 SOX21 GPR180 SMAGP GPC6-AS2 MIR4705 GALNT6 SLC38A2 SLC48A1 DNAJC3 TPP2 LINC00460 BIVM POGLUT2 ING1 LINC00379 LINC00410 LIG4 OXGR1 LINC00359 GPC5-AS1 PCCA-AS1 ACOD1 MYO16-AS1
SPRY2 IRS2 LARP4 SLC10A2 KRT8 NDFIP2-AS1 HDAC7 RAPGEF3 MYCBP2-AS1 ATF1 TMTC4 TNFSF13B ARGLU1-DT FGF14-AS2 POU4F1 NAXD RBM26 RBM26-AS1 LINC00552 FBXL3 BTF3P11 ASB8 BASP1P1 PFKM SENP1
COL2A1 TMEM106C ABHD13 LINC00433 CCDC184 OR10AD1 H1-7 MBNL2 PRECSIT ANKRD10 SLITRK5 MIR4500 ETV6 DZIP1 DIP2B
